Organism: Homo sapiens
Source: DisGeNET, all sources
Class: Disease or Syndrome

Score below 0.1, mostly text-mined (76):
- LMNA (lamin A/C)
- PLN (phospholamban)
- AGTR1 (angiotensin II receptor type 1)
- RND3 (Rho family GTPase 3)
- CALCR (calcitonin receptor)
- CALR (calreticulin)
- DSG2 (desmoglein 2)
- EDNRA (endothelin receptor type A)
- S100A1 (S100 calcium binding protein A1)
- SLC6A8 (solute carrier family 6 member 8)
- ACTB (actin beta)
- PARP1 (poly(ADP-ribose) polymerase 1)
- ADRB2 (adrenoceptor beta 2)
- AGT (angiotensinogen)
- ANXA2 (annexin A2)
- ANXA6 (annexin A6)
- APOD (apolipoprotein D)
- APOE (apolipoprotein E)
- SERPINC1 (serpin family C member 1)
- ATP2A2 (ATPase sarcoplasmic/endoplasmic reticulum Ca2+ transporting 2)
- VPS51 (VPS51 subunit of GARP complex)
- CASP3 (caspase 3)
- CNP (2',3'-cyclic nucleotide 3' phosphodiesterase)
- COL11A2 (collagen type XI alpha 2 chain)
- CRK (CRK proto-oncogene, adaptor protein)
- MAPK14 (mitogen-activated protein kinase 14)
- CTF1 (cardiotrophin 1)
- ACE (angiotensin I converting enzyme)
- DECR1 (2,4-dienoyl-CoA reductase 1)
- DMD (dystrophin)
- DNAH8 (dynein axonemal heavy chain 8)
- DPYD (dihydropyrimidine dehydrogenase)
- DPYS (dihydropyrimidinase)
- ECE1 (endothelin converting enzyme 1)
- GLB1 (galactosidase beta 1)
- HIF1A (hypoxia inducible factor 1 subunit alpha)
- RBPJ (recombination signal binding protein for immunoglobulin kappa J region)
- IL6 (interleukin 6)
- IL6ST (interleukin 6 cytokine family signal transducer)
- ISL1 (ISL LIM homeobox 1)
- KNG1 (kininogen 1)
- LIFR (LIF receptor subunit alpha)
- SMAD1 (SMAD family member 1)
- MCC (MCC regulator of Wnt signaling pathway)
- GNE (glucosamine (UDP-N-acetyl)-2-epimerase/N-acetylmannosamine kinase)
- NPPA (natriuretic peptide A)
- NPPB (natriuretic peptide B)
- NPR1 (natriuretic peptide receptor 1)
- PPARA (peroxisome proliferator activated receptor alpha)
- MAPK1 (mitogen-activated protein kinase 1)
- PSMA7 (proteasome 20S subunit alpha 7)
- SLC8A1 (solute carrier family 8 member A1)
- SPP1 (secreted phosphoprotein 1)
- SRF (serum response factor)
- TGFB1 (transforming growth factor beta 1)
- TTN (titin)
- AIMP2 (aminoacyl tRNA synthetase complex interacting multifunctional protein 2)
- CCN5 (cellular communication network factor 5)
- MAPKAPK2 (MAPK activated protein kinase 2)
- GRAP2 (GRB2 related adaptor protein 2)
- LRPPRC (leucine rich pentatricopeptide repeat containing)
- CNPY2 (canopy FGF signaling regulator 2)
- AHSA1 (activator of HSP90 ATPase activity 1)
- POSTN (periostin)
- NES (nestin)
- ZFPM2 (zinc finger protein, FOG family member 2)
- RNF19A (ring finger protein 19A, RBR E3 ubiquitin protein ligase)
- POLDIP2 (DNA polymerase delta interacting protein 2)
- KLF15 (KLF transcription factor 15)
- ASB1 (ankyrin repeat and SOCS box containing 1)
- CHDH (choline dehydrogenase)
- CXCL16 (C-X-C motif chemokine ligand 16)
- NOX5 (NADPH oxidase 5)
- SHISA3 (shisa family member 3)
- RBM20 (RNA binding motif protein 20)
- MIR340 (microRNA 340)

Disease: End stage cardiac failure
UMLS: C1868938
